ocular pterygium-digital keloid dysplasia syndrome
Danio rerio, Alliance of Genome Resources disease annotations

A syndrome characterized by aggressive circumferential ingrowth of conjunctiva beginning in early childhood that is resistant to treatment, ultimately covering the cornea and resulting in loss of vision, and digital keloid formation after minor trauma that has material basis in heterozygous mutation in the PDGFRB gene on chromosome 5q32.

Identifier: DOID:0070821
Synonyms: OPDKD
Parent terms: is a autosomal dominant disease; is a syndrome; is a conjunctival disease; is a Keloid
Evidence codes: IEA electronic annotation

Associated genes (1):
- pdgfrb (platelet-derived growth factor receptor, beta polypeptide): implicated via orthology, IEA based on PDGFRB (Hsa)
